ICD10:J4
Homo sapiens, DISEASES (Jensen lab), knowledge channel; confidence from 1 to 5

Genes annotated directly (2):
- SAA1 (serum amyloid A1): confidence 4, AmyCo
- SAA2 (serum amyloid A2): confidence 4, AmyCo

Genes annotated directly: confidence 4, UniProtKB-KW (12):
- DPP10 (dipeptidyl peptidase like 10)
- MUC7 (mucin 7, secreted)
- ORMDL3 (ORMDL sphingolipid biosynthesis regulator 3)
- NPSR1 (neuropeptide S receptor 1)
- TBX21 (T-box transcription factor 21)
- PTGDR (prostaglandin D2 receptor)
- CDHR3 (cadherin related family member 3)
- ADAM33 (ADAM metallopeptidase domain 33)
- IRAK3 (interleukin 1 receptor associated kinase 3)
- CHI3L1 (chitinase 3 like 1)
- PLA2G7 (phospholipase A2 group VII)
- DENND1B (DENN domain containing 1B)
